# maternal sterile WBPhenotype:0000689

Organism: Caenorhabditis elegans
Source: WormEnrichr library RNAi Phenotypes WormBase 2018
Set type: genes associated with a phenotype

Genes (1001):
F54D1.6, ect-2, rab-8, mtr-4, noca-1, sftb-1, nmt-1, lmd-2, F22D6.8, ufbp-1, vha-19, rplp-0, T01C3.11, F23H12.5, wah-1, mfsd-13.2, tcer-1, cdc-5L, snr-6, fau-1, ebax-1, zipt-11, tbx-33, C45G9.11, lin-3,
xnd-1, K08C9.2, T24B8.7, rps-15, unc-59, mig-6, K09E4.1, T19B4.5, emg-1, mau-2, sec-11, cct-4, mcm-7, B0280.17, atp-4, orai-1, Y65B4BL.7, F59A2.5, osgn-1, exoc-8, rbd-1, rde-3, nol-56, eef-1A.1, rps-5,
F15D3.4, sulp-8, rpl-24, rpn-6.1, ubc-9, cdc-42, hpl-2, crim-1, his-56, oac-26, Y47G6A.15, timm-17B.1, spcs-3, cap-1, knl-2, rps-3, nmy-2, F48G7.5, pmlr-1, prp-4, tag-335, gon-14, F32D8.13, uba-1, swsn-6,
aars-2, abcf-1, sars-1, pas-3, nop-1, rpl-23A.1, rpl-6, lpd-7, eif-3.D, nud-1, pygo-1, hcp-4, F27C1.2, syf-3, act-2, trmt-6, nep-1, ZK1098.2, nuo-4, ran-4, cyb-3, mua-3, mrpl-4, his-20, apl-1,
fmo-3, osm-7, snrp-200, F23H11.2, pop-1, his-60, trcs-2, his-17, hlh-27, rpl-11.1, tpst-2, ZC247.1, mrps-35, pri-2, athp-1, pqn-59, rps-2, rnp-6, Y75B8A.7, pbs-4, sft-4, rpl-10L, rpl-7A, ddx-15, lin-53,
ints-8, his-65, smgl-1, syf-1, F38A1.8, iffb-1, ZK512.7, skr-12, his-7, pbs-1, snr-2, ZK512.2, uba-2, trd-1, rpsa-1, Y38H8A.1, acs-1, swsn-1, paf-2, rps-29, let-765, mma-1, cpb-3, eef-2, copz-1,
vhl-1, him-1, hsp-12.2, rps-12, tag-77, his-63, atp-5, nsph-1.1, atp-2, sel-8, rpl-19, rpn-1, mig-22, his-21, ttc-4, deps-1, rad-23, cdc-25.1, rpl-21, nhr-25, pas-6, czw-1, mrps-10, pat-4, vha-12,
imb-3, W09C5.1, let-418, cdk-5, nssp-34, snfc-5, kin-18, ifg-1, nhl-2, tin-44, his-43, bcas-2, rps-8, rpl-18, rpl-37.1, let-92, ifet-1, zig-11, F21D9.2, madf-11, eif-3.B, snr-4, dars-2, pbs-7, F45F2.10,
gro-1, Y57E12AL.6, attf-2, ddx-46, ZK1127.5, lgc-46, his-48, tomm-40, spk-1, ptr-2, ned-8, csn-2, cpi-2, uaf-2, pnk-1, skr-7, cct-8, tufm-1, F22D6.9, mog-4, lin-35, hrpr-1, C48B6.2, pbs-5, rpl-37.2,
dop-5, F38A5.22, pqn-27, tmem-132, spd-2, prp-8, cacn-1, pha-4, hmgr-1, rpl-14, sec-23, mup-4, rpl-36, W09C3.4, txdc-9, rps-20, T01H3.2, gld-2, F26G1.1, Y106G6H.6, ppfr-2, eat-3, cif-1, C27A2.12, cpsf-1,
rps-17, unc-32, eftu-2, cdl-1, pbs-6, srpa-68, F27C1.4, vps-45, lpd-6, his-18, pat-6, F26C11.3, vha-10, let-805, ccf-1, rps-9, kin-3, rpt-3, his-61, scc-3, nspb-1, T25G3.3, cyc-1, rga-4, uri-1,
skr-8, teg-4, taf-4, his-58, asg-2, crn-1, lin-41, ima-3, bec-1, atln-1, timm-23, skr-13, kdp-1, C01B9.1, his-29, nath-10, erp-44.1, rpl-32, gld-3, ephx-1, sptf-3, rbm-28, act-3, F29G6.1, lam-2,
vha-4, inx-9, snap-29, ndc-80, rba-1, F53E4.1, cpf-2, lev-11, algn-1, ran-1, egg-3, prp-38, nhr-112, orc-3, copb-1, smc-3, col-131, his-30, rpl-8, rpl-23, his-57, ced-3, his-64, Y54H5A.2, par-2,
K02D10.1, snu-13, zfh-2, asb-2, F57B9.8, his-73, F33D11.10, dut-1, arf-5, snr-1, ntl-4, Y65B4A.9, pat-10, T08B2.15, ggtb-1, aps-1, hpo-29, ani-2, xpo-2, cec-7, dcp-66, sar-1, spe-15, pab-1, his-52,
rpb-6, use-1, hda-1, hmgs-1, rpl-5, hmg-3, lars-2, T01B7.5, plc-1, rab-11.1, rps-24, rpl-11.2, inx-14, eif-2gamma, hmg-4, rps-7, cox-4, C47D12.2, mrps-18C, F15E6.6, tkr-3, emc-2, usp-39, ruvb-2, chk-1,
C56A3.8, yars-1, snt-2, cyk-4, spg-7, daf-14, icln-1, rpc-1, cin-4, gid-7, scpl-4, gpr-2, fbxa-215, lin-29, cyl-1, F42C5.9, F56H1.3, sec-61.A, rpl-3, T12C9.7, his-50, cmtr-1, phb-2, puf-8, mdt-15,
Y73B3A.18, ent-2, cog-1, eif-1.A, rho-1, twk-47, cox-7C, his-51, gfat-1, ent-1, mel-11, D2045.7, nspb-3, dcaf-13, clec-208, apb-1, nbs-1, C17C3.11, rgs-10, T02H6.11, rps-19, unc-45, Y54E10A.10, ZK512.11, T19D12.2,
lpd-2, his-9, skp-1, F49C12.12, F22G12.3, vha-11, C18A3.3, pat-3, dlc-1, plrg-1, mcm-6, rpn-3, mars-1, tba-1, deb-1, rpl-17, ril-2, thoc-2, cyc-2.1, cyk-7, B0025.5, rps-3A, C11E4.6, fos-1, his-33,
rpt-2, Y102A11A.3, cct-1, rpl-30, vab-15, emb-9, F52C6.3, cct-7, inx-8, ZK856.11, nspb-2, gld-1, snpc-3.3, rnr-2, rps-13, hsp-60, trpp-3, eif-1, kars-1, pbs-3, F31E3.6, M04B2.4, C03D6.1, Y56A3A.6, ints-5,
appg-1, chdh-1, fars-3, rpl-26, rpc-2, egg-1, rpl-9, nspb-5, ran-2, rps-10, str-161, upb-1, lars-1, icd-1, nstp-4, let-502, plk-1, pold-2, let-413, pqn-80, glp-4, sly-1, nuo-1, skr-14, lin-45,
his-25, spin-2, pas-1, his-49, syx-5, hsp-90, top-1, Y57G7A.5, ttr-14, Y48B6A.13, rpl-15, vha-2, eif-2Bdelta, nol-53, edg-1, hpl-1, C14C11.4, perm-4, copg-1, syx-4, Y54G2A.15, tnc-2, mog-5, K07F5.14, gla-3,
sre-56, ceh-91, fem-3, F21D5.7, gip-2, let-526, rps-23, mek-2, T26G10.1, sptl-3, obr-4, stt-3, nars-1, his-22, rpn-2, ama-1, rnp-4, rpl-27, Y47G6A.14, gen-1, tppp-1, pcn-1, skr-9, pars-1, epi-1,
his-55, cpsf-2, rrp-1, rpl-35, rpt-5, rpb-5, dpy-27, H06I04.3, tbg-1, his-15, C15C8.7, F27C1.3, act-5, bud-31, rars-1, tat-5, goa-1, ndub-10, mcm-3, R01B10.3, mtx-1, his-54, dlst-1, F15E6.3, his-68,
fbxb-72, iff-1, C43E11.9, F19B6.1, Y32G9B.1, T07A9.14, vha-16, C36A4.4, dyn-1, nol-58, msp-50, ant-1.1, ran-3, icd-2, rpl-4, erfa-3, bed-1, cest-27, F29C6.1, gpr-158, skr-10, arch-1, mdt-31, nsf-1, apc-1,
tomm-20, his-32, tfg-1, noah-2, elt-2, ncbp-2, cdk-1, rpn-8, rab-1, ZK1127.6, F53G2.12, exos-9, rpb-11, egl-45, idha-1, str-81, cmd-1, cdt-1, hcp-3, mrpl-47, spcs-2, his-3, pas-7, tln-1, itr-1,
pir-2, cbp-1, F52C6.4, rnr-1, ser-3, ilys-4, his-66, ule-1, szy-4, vab-10, gmn-1, rpl-18A, fat-7, cct-5, ints-6, sna-3, sec-24.1, trpa-1, cwf-19L2, his-42, ant-1.3, F01G10.9, rrsr-1, agns-1, ins-17,
pitp-1, eif-3.E, vha-1, imp-2, let-363, adm-4, eri-7, rga-3, stim-1, eat-4, F55B11.2, F53E4.2, lipt-1, rps-11, npp-10, ekl-7, Y106G6H.14, pbs-2, iars-1, his-28, prp-31, mep-1, inf-1, B0250.7, spcs-1,
rhgf-3, perm-1, eif-4A3, rpn-7, asb-1, mcm-3AP, rps-21, ncbp-1, K12H4.3, ptd-2, rpt-4, bath-44, bop-1, his-4, egg-5, R09E10.6, chp-1, oac-27, K06A5.2, rig-6, Y39E4B.13, lit-1, snpc-3.1, hid-1, rps-18,
let-60, rpl-13, rpl-31, kel-3, aco-2, ZC434.4, iff-2, fib-1, E03H4.8, pas-5, ral-1, snap-1, mam-4, ubq-1, ceh-43, puf-11, cgh-1, grh-1, pkc-3, rpl-36A, K04C2.5, his-62, kin-19, F10G2.2, efr-3,
K07A1.3, mnat-1, K04C2.2, mdt-17, npp-9, rme-2, pat-2, arf-1, nra-2, nifk-1, dnj-17, fum-1, rps-26, ant-1.4, rpl-12, vha-17, rog-1, pal-1, nssp-7, scav-3, copb-2, tost-1, zmp-2, gsa-1, hmr-1,
F53F4.11, atic-1, unc-112, ilcr-1, nxt-1, atx-2, utp-14, nhr-45, prp-21, eif-3.C, sca-1, mig-1, icp-1, F46A8.3, glit-1, Y54E10BR.2, Y71F9AL.12, rps-15A, ngp-1, Y105C5A.1, fipr-1, R09F10.3, ZC376.8, fat-6, cls-1,
mrpl-24, sams-1, erfa-1, gas-1, eif-3.I, mog-7, dhcr-7, eif-2Bepsilon, Y41E3.1, pqn-83, clh-2, vha-9, T04A8.7, F37C12.14, prp-19, orc-1, nst-1, skr-1, K08D12.3, F35C5.3, T20B12.3, sqst-5, rps-28, rpc-25, rpl-39,
ekl-4, Y23H5B.5, chs-2, his-44, Y54E10BL.1, air-1, uaf-1, perm-3, Y41D4B.6, gpb-1, rpl-22, aps-3, eif-2beta, fars-1, gap-2, C09F5.1, pyp-1, C06E4.6, tpxl-1, bli-1, syx-18, his-2, hsp-4, alh-4, rps-27A,
etc-1, vps-4, rps-16, F57B9.3, gbf-1, gna-2, C16A3.6, pas-4, flap-1, cdc-6, rpoa-2, ucr-1, mpk-1, Y62E10A.23, pno-1, cct-6, fmi-1, K02F3.2, his-59, his-45, xnp-1, egg-4, his-46, paa-1, his-31,
F02E11.3, egl-43, Y69H2.3, B0393.8, pck-3, ubc-18, gtf-2H1, act-4, dss-1, atad-3, pha-1, F15E6.9, ttll-5, xrn-2, nas-30, snr-7, srz-23, isp-1, hpo-27, ccm-3, F23B12.7, snpc-3.2, his-1, erm-1, mcm-2,
cox-5B, snx-14, rpt-1, C37C3.2, pigb-1, gars-1, gei-4, let-754, rnp-7, oma-1, Y111B2A.1, byn-1, his-53, vha-13, spe-18, gfm-1, lam-1, vha-8, npr-34, plc-3, bud-13, rbm-5, nsun-2, ints-4, gck-1,
rsl-24D1, sahd-1, sds-22, eef-1G, let-767, herc-1, cct-2, scc-1, wdr-12, knl-1, prp-9, rpb-7, nspb-4, daf-41, his-47, pes-8, gtf-2H4, sec-61.G, ina-1, VB0393L.2, C25D7.10, R53.4, phka-1, pap-1, his-27,
perm-2, mup-2, ribo-1, cdc-26, fkh-6, his-34, dars-1, his-5, dvc-1, nol-10, wee-1.3, unc-71, suf-1, cel-1, rpl-23A.2, his-13, mrps-30, C53H9.2, copd-1, rpb-2, gfat-2, C53D5.5, ekl-1, hsp-110, C46F11.4,
F26A10.2, nhr-23, act-1, atp-3, C49C3.11, ubq-2, his-6, arl-5, cir-1, rike-1, mrg-1, F21D12.2, rpl-10a, hsp-1, mdt-9, prpf-4, snr-5, let-2, bub-1, atp-1, cdk-8, rpb-8, vep-1, Y54F10AR.1, trr-1,
eef-1A.2, rps-6, copa-1, F58F12.1, F10D7.5, rps-14, spr-3, hel-1, rei-2, F55A3.2, cbd-1, sec-12, his-11, let-711, pcf-11, gsp-3, smz-1, ppk-1, eri-6, lmn-1, chc-1, chs-1, rpl-7, nsun-1, his-19,
C05C8.7
